GO term: exine
Species: Arabidopsis thaliana
Database: Gene Ontology annotations
Description: The outer layer of the pollen grain wall which is composed primarily of sporopollenin.
Identifier: GO:0043668
Parent terms: is a cellular anatomical structure; part of pollen wall
Child terms with annotated genes: sexine (2)
Aspect: cellular component
Evidence codes: IBA biological aspect of ancestor; IDA direct assay

Genes annotated directly (3):
- AT5G07230 (Bifunctional inhibitor/lipid-transfer protein/seed storage 2S albumin superfamily protein): is active in, IDA PMID:24096413; IBA
- AT5G62080 (Bifunctional inhibitor/lipid-transfer protein/seed storage 2S albumin superfamily protein): is active in, IDA PMID:24096413
- AT5G52160 (Bifunctional inhibitor/lipid-transfer protein/seed storage 2S albumin superfamily protein): is active in, IBA

Further genes annotated to more specific terms (2):
BOR1, TIP2
